Gene set: regulation of epidermal growth factor receptor signaling pathway (GO:0042058)
Species: Caenorhabditis elegans
Database: WormEnrichr library Coexpression Predicted GO Biological Process 2018
Set type: genes predicted for the term from their co-expression with genes already linked to it

Genes (200):
acr-8, magi-1, pry-1, mig-10, ptrn-1, apb-1, egl-44, vav-1, set-16, dgn-1, klc-2, zag-1, gid-2, ceh-20, dre-1, spat-3, chd-3, mig-6, sup-37, jph-1, dyf-19, mig-15, gck-4, hsp-3, syg-2,
uig-1, cdh-4, zfh-2, lam-1, syg-1, nsy-1, sqt-3, ajm-1, lrch-1, epi-1, ebax-1, gap-2, lgl-1, lrp-2, unc-51, cst-2, F43B10.1, pop-1, col-121, col-99, col-76, daf-19, egl-30, cam-1, unc-34,
dsh-1, sax-3, pqn-80, ced-11, cdh-3, C14B9.2, daf-3, sdn-1, unc-53, unc-70, ZC190.4, blmp-1, atgp-1, let-526, ssl-1, rbc-1, unc-5, lam-2, pat-4, fmi-1, unc-6, apa-2, nsy-4, frm-2, gei-4,
efn-2, elks-1, let-19, egl-46, clec-78, gldi-7, dep-1, apl-1, cfi-1, F47G4.4, plx-1, jmjd-3.1, lrk-1, ttx-1, R09E10.5, shn-1, unc-44, alg-1, gpb-1, unc-33, dys-1, unc-82, tol-1, Y67D8C.9, snf-1,
spc-1, atf-2, aex-3, twk-31, ptp-3, afd-1, par-1, eps-8, acy-3, sec-16A.2, hlb-1, sma-1, che-3, lin-59, egl-15, pxn-2, pha-4, src-1, ldb-1, set-30, F14B4.1, emb-9, let-268, zoo-1, slo-1,
sem-4, aqp-2, sup-26, unc-52, unc-73, deb-1, smp-1, rgl-1, grh-1, vab-19, mab-20, sdc-3, dpy-27, nid-1, zfp-1, B0198.3, frm-3, sma-9, stn-1, twk-11, rhgf-2, bicd-1, coh-1, dpy-17, vab-3,
nab-1, asd-2, grdn-1, unc-45, unc-83, sup-12, let-2, exc-7, toca-1, vab-1, bug-1, pac-1, tln-1, sor-1, vab-10, madd-2, plx-2, ccep-290, sam-10, uggt-1, lin-10, dyc-1, tsp-14, hmr-1, crb-1,
myrf-2, lin-17, jac-1, rrc-1, unc-112, F26A10.2, syd-2, unc-68, atg-2, dlg-1, klp-11, cbp-1, ftt-2, ver-3, ddr-1, ten-1, hbl-1, tub-2, egl-19, rpm-1, acy-1, let-805, slt-1, kin-20, aat-3
